Organism: Homo sapiens
Source: Harmonizome dataset DisGeNET Gene-Disease Associations
Set type: disease
Association: gene-disease associations curated from genetic association studies
Measurement: genetic association by data aggregation from genome-wide association and other genetic association studies

Genes (9):
- CA2 (carbonic anhydrase 2)
- CNNM4 (cyclin and CBS domain divalent metal cation transport mediator 4)
- FBLN1 (fibulin 1)
- H2AX (H2A.X variant histone)
- MT-CO2 (mitochondrially encoded cytochrome c oxidase II)
- PTGS2 (prostaglandin-endoperoxide synthase 2)
- STK11 (serine/threonine kinase 11)
- STK31 (serine/threonine kinase 31)
- TP53 (tumor protein p53)

Gene list: Polyp Benign
Link: https://www.disgenet.org/browser/0/1/0/C0747742
